POLG
Homo sapiens, miEAA, miRTarBase mature

microRNAs (26):
hsa-miR-127-5p, hsa-miR-221-3p, hsa-miR-26b-5p, hsa-miR-296-3p, hsa-miR-3065-5p, hsa-miR-3667-3p, hsa-miR-3928-5p, hsa-miR-421, hsa-miR-4443, hsa-miR-4778-3p, hsa-miR-484, hsa-miR-505-3p, hsa-miR-615-3p, hsa-miR-6515-5p, hsa-miR-6734-3p, hsa-miR-676-5p, hsa-miR-6780a-3p, hsa-miR-6806-3p, hsa-miR-6881-3p, hsa-miR-6894-5p, hsa-miR-7111-3p, hsa-miR-7154-3p, hsa-miR-7159-5p, hsa-miR-765, hsa-miR-766-5p,
hsa-miR-877-3p
